# lysosomal membrane

Organism: Homo sapiens
Source: Harmonizome dataset COMPARTMENTS Curated Protein Localization Evidence Scores
Set type: cellular component
Association: protein-cellular component associations by integrating evidence from manual literature curation
Measurement: association by literature curation

The lipid bilayer surrounding the lysosome and separating its contents from the cell cytoplasm. (Gene Ontology, GO_0005765)

Genes (206):
MYO7A, SCARB1, SCARB2, MARCHF8, MARCHF9, TMEM175, SLC15A3, AP3D1, HLA-DPB1, SLC30A2, VPS18, VPS11, RPTOR, MYL11, ATP11A, ATP11C, IFITM3, ENPEP, CD1B, CD1D, GAA, RAB14, NEU1, LITAF, VAMP8,
NAPG, SLC44A2, GNAQ, HLA-DRB5, HLA-DRB4, HLA-DRB1, HLA-DRB3, TPCN2, ZFYVE26, STX7, MCOLN1, CD63, VAMP7, TMEM63A, GPLD1, SLC26A11, RDH14, GBA1, RAB2A, SPNS1, CD68, CLCN5, VPS16, ATP6V1G1, ARL8A,
ARL8B, STARD3, AP3B1, CP, SLC11A2, EGF, HPSE, LAMTOR1, LAMTOR2, VPS33B, TMEM106B, DPP4, SLC2A8, ABCC10, VASN, MIOS, TMEM192, MFSD8, VPS33A, TLR3, PI4K2A, NSF, VPS41, AHNAK, NCSTN,
ATP6V1B2, DNAJC5, RNF13, ENPP1, ATP6V1H, ATP6V1A, ATP13A2, RILP, RMC1, DEPDC5, HLA-DRA, ACP3, ACP2, CYB561A3, RRAGB, RRAGA, GNAI1, GNAI3, ATP6V1D, CLCN6, PLD1, ATP6V0A2, ATP6V0A4, GNA11, WDR11,
DNAJC13, WDR41, OCA2, TCIRG1, SPG11, ECE1, ATP6V0C, AP3M1, HGSNAT, SLC35F6, TMEM59, CTNS, MTOR, STK11IP, MFSD12, STARD3NL, GDAP2, GPR143, HLA-DQA1, HLA-DOB, HLA-DOA, LRP2, ABCB9, TPCN1, COL6A1,
P2RX4, SLC12A4, SLC29A3, ATP6V1E1, TMBIM1, TECPR1, RAB5C, VTI1B, UBA52, LAMP3, CLCN7, GNB2, LNPEP, CLN5, CLN3, ANPEP, PGAP6, HLA-DQB3, HLA-DQB1, SIDT2, SLC36A1, FLOT1, MEAK7, ABCA2, SPPL2A,
SPPL2B, SPHK2, HLA-DPA1, NPC1, GNB1, GNB4, LAMP2, LAMP1, HLA-DMA, ATP6V1C2, ANKFY1, ATP6V0D1, SLC17A5, SLC66A1, ATP6V1C1, VPS39, TMEM165, VPS35, M6PR, HLA-DMB, TLR8, BLOC1S1, DAGLB, TLR7, OSTM1,
TLR9, HLA-DQB2, AP1G1, AP1S1, MYO6, LMBRD1, AP1M1, AP1M2, SLC15A4, ARRB1, ANXA2, ANXA6, TMEM79, CD74, RAB7A, MARCHF1, AP1S2, AP2M1, HLA-DQA2, AP1B1, DAB2, OSBPL1A, AP1S3, PSAP, TRIM23,
PLEKHF1, PSEN1, PSEN2, STX8, LAPTM5, HRG
